golgi trans cisterna
Homo sapiens, Harmonizome dataset COMPARTMENTS Text-mining Protein Localization Evidence Scores

The Golgi cisterna farthest from the endoplasmic reticulum; the final processing compartment through which proteins pass before exiting the Golgi apparatus; the compartment in which N-linked protein glycosylation is completed. (Gene Ontology, GO_0000138)

Set type: cellular component
Association: protein-cellular component associations from automated text-mining of biomedical literature
Measurement: association by text-mining

Genes (93):
VPS52, TRAPPC10, VPS45, TRAPPC9, ST6GAL1, ARL13A, CYTH1, SNAP29, DLEU2L, FURIN, GOSR2, MATN4, AP3D1, MAN1A1, SYS1, COPZ2, PIK3R4, MON2, RER1, SORT1, RAB1A, SEZ6L2, GRK4, VPS41, SORL1,
COPZ1, INPP5J, COG3, ICA1, VPS53, HGS, ADAM28, FUT7, GPSM1, STX5, RAB2A, DNM1L, VPS8, VPS18, FUT1, ARF1, VPS54, ALPG, ALPL, ALPP, KDELR1, CD1E, PMP22, ATP6V0A4, SNX3,
GOLIM4, CCDC62, GOLPH3, ATP11A, B4GALT1, PIK3C3, FUT2, TFR2, B4GALNT1, VPS11, MGAT4C, HFE, KLRC3, B4GALT6, ETFA, TCIRG1, PHEX, APP, ATP6V0A2, ADAMTS5, RASD1, USP9X, NSF, TAMALIN, ASGR2,
ASGR1, NMT1, RAB10, SNX1, COL6A1, NPTN, DPP4, CFP, RFX1, CTSB, CDKN2A, MGAT5, EXOC3, PSAP, ATP6V0A1, GSTM1, PSEN2, ENGASE
